# PLIN1-related familial partial lipodystrophy

Organism: Homo sapiens
Source: GenCC gene-disease validity submissions

Genes (1):
- PLIN1 (perilipin 1): definitive (autosomal dominant, ClinGen) PMID:11371650 PMID:21345103; strong (autosomal dominant, Genomics England PanelApp); strong (autosomal dominant, Labcorp Genetics (formerly Invitae)) PMID:11101849 PMID:11371650; supportive (autosomal dominant, Orphanet) PMID:21345103; 1 more

Shown not to apply (1):
- PLIN1 : disputed evidence (autosomal dominant, Ambry Genetics)

Identifier: MONDO:0013478
